# acetyl-CoA binding

Organism: Macaca mulatta
Source: Gene Ontology annotations
Aspect: molecular function
Evidence codes: IBA biological aspect of ancestor; IEA electronic annotation

Binding to acetyl-CoA, an acyl-CoA having acetyl as its S-acetyl component.

Genes annotated directly (2):
- NAA80 (N-alpha-acetyltransferase 80, NatH catalytic subunit): enables, IBA; IEA
- PANK3 (pantothenate kinase 3): enables, IEA

Identifier: GO:1905502
Synonyms: acetyl-coenzyme A binding
Parent terms: is a acyl-CoA binding
